# angioedema

Organism: Rattus norvegicus
Source: Rat Genome Database disease ontology annotations
Evidence codes: ISO sequence orthology

A skin disease characterized by one or more areas of well-demarcated, non-pitting edema of deep subcutaneous tissues.

Genes annotated directly (16):
- Serping1 (serpin family G member 1): ISO from ClinVar PMID:12402344 | susceptibility, ISO PMID:12402344
- RT1-Hb-ps1 (RT1 class II, locus Hb, pseudogene 1): ISO from CTD PMID:15784113
- Scn9a (sodium voltage-gated channel alpha subunit 9): ISO from ClinVar PMID:19763161
- RT1-Bb (RT1 class II, locus Bb): ISO from CTD PMID:15784113
- RT1-Db1 (RT1 class II, locus Db1): ISO from CTD PMID:15784113
- F12 (coagulation factor XII): ISO PMID:16638441
- Spink5 (serine peptidase inhibitor, Kazal type 5): ISO from ClinVar PMID:11511292
- Uba1 (ubiquitin-like modifier activating enzyme 1): ISO from ClinVar PMID:25741868
- G6pd (glucose-6-phosphate dehydrogenase): ISO from ClinVar PMID:27408423
- Sytl2 (synaptotagmin-like 2): ISO from ClinVar PMID:28327206
- Cdc73 (cell division cycle 73): ISO from ClinVar PMID:12434154
- Dnase1l3 (deoxyribonuclease 1L3): ISO from ClinVar PMID:25741868
- Alb (albumin): ISO from CTD PMID:8458210
- Xpnpep2 (X-prolyl aminopeptidase 2): ISO from CTD PMID:16175507
- Col4a1 (collagen type IV alpha 1 chain): ISO from ClinVar PMID:25741868
- Plat (plasminogen activator, tissue type): ISO from CTD PMID:16184341

Further genes annotated to more specific terms (10):
Myof, Kng1, Serpina1, F7, Angpt1, C1s, Plg, Mak, Hs3st6, F2

Identifier: DOID:1558
Synonyms: angioedemas; angioneurotic edema; angioneurotic edemas; angioneurotic oedema; Giant Urticaria; giant urticarias
Parent terms: is a vascular skin disease
Child terms with annotated genes: acquired angioedema (6); hereditary angioedema (12)
